# muscle cell of lateral oblique muscle 1

Organism: Drosophila melanogaster
Source: Alliance of Genome Resources curated wild-type expression

Any muscle cell (FBbt:00005074) that is part of some lateral oblique muscle 1 (FBbt:00058301).

Genes expressed here (2):
- slou (slouch): (embryonic stage 15, in situ reporter) PMID:20708593
- org-1 (optomotor-blind-related-gene-1): (embryonic stage 14, immunohistochemistry) PMID:22318630; (embryonic stage 14, in situ reporter) PMID:22318630

Further genes annotated to more specific terms (4):
- Con (Connectin)
- side-IV (sidestep IV)
- gsb-n (gooseberry-neuro)
- bon (bonus)

Identifier: FBbt:00000468
Synonyms: LO1 muscle cell
Parent terms: is a oblique muscle cell; is a larval external muscle cell; part of lateral oblique muscle 1
Child terms with annotated genes: muscle cell of A1-7 lateral oblique muscle 1 (5)
